GO term: mismatch repair complex
Species: Xenopus tropicalis
Database: Gene Ontology annotations
Description: Any complex formed of proteins that act in mismatch repair.
Identifier: GO:0032300
Parent terms: is a protein-containing complex; part of intracellular anatomical structure
Child terms with annotated genes: MutSalpha complex (2); MutLalpha complex (2)
Aspect: cellular component
Evidence codes: IBA biological aspect of ancestor; IEA electronic annotation

Genes annotated directly (4):
- mlh1 (mutL homolog 1): part of, IEA
- mlh3 (mutL homolog 3): part of, IEA; IBA
- pms1 (PMS1 homolog 1, mismatch repair system component): part of, IEA; IBA
- pms2 (PMS1 homolog 2, mismatch repair system component): part of, IEA

Further genes annotated to more specific terms (2):
- msh2 (mutS homolog 2)
- msh6 (mutS homolog 6)
